# LINC00482

Organism: Homo sapiens
Source: Enrichr library lncHUB lncRNA Co-Expression
Set type: genes whose expression correlates most with the named gene across public RNA-seq samples
Resource: https://amp.pharm.mssm.edu/lnchub/

Genes (100):
- AMBP (alpha-1-microglobulin/bikunin precursor)
- ITIH3 (inter-alpha-trypsin inhibitor heavy chain 3)
- CLDN14 (claudin 14)
- F7 (coagulation factor VII)
- NR0B2 (nuclear receptor subfamily 0 group B member 2)
- HSD17B11 (hydroxysteroid 17-beta dehydrogenase 11)
- VTN (vitronectin)
- PIPOX (pipecolic acid and sarcosine oxidase)
- GLYCTK (glycerate kinase)
- TM4SF5 (transmembrane 4 L six family member 5)
- HSPB9 (heat shock protein family B (small) member 9)
- ALB (albumin)
- TST (thiosulfate sulfurtransferase)
- FAM47E-STBD1 (FAM47E-STBD1 readthrough)
- ETFB (electron transfer flavoprotein subunit beta)
- F10 (coagulation factor X)
- CCL15 (C-C motif chemokine ligand 15)
- APOC2 (apolipoprotein C2)
- TOM1 (target of myb1 membrane trafficking protein)
- CYP2D6 (cytochrome P450 family 2 subfamily D member 6 (gene/pseudogene))
- ASL (argininosuccinate lyase)
- MTHFS (methenyltetrahydrofolate synthetase)
- CEBPA (CCAAT enhancer binding protein alpha)
- SMLR1 (small leucine rich protein 1)
- SEPHS2 (selenophosphate synthetase 2)
- RAB17 (RAB17, member RAS oncogene family)
- ACBD4 (acyl-CoA binding domain containing 4)
- C2 (complement C2)
- SLC51A (solute carrier family 51 member A)
- GOLT1A (golgi transport 1A)
- CFHR2 (complement factor H related 2)
- SLC38A10 (solute carrier family 38 member 10)
- NAGS (N-acetylglutamate synthase)
- SERPINA1 (serpin family A member 1)
- PROC (protein C, inactivator of coagulation factors Va and VIIIa)
- PRAP1 (proline rich acidic protein 1)
- APOC1 (apolipoprotein C1)
- FUOM (fucose mutarotase)
- C8G (complement C8 gamma chain)
- F12 (coagulation factor XII)
- PAQR9 (progestin and adipoQ receptor family member 9)
- NR1I3 (nuclear receptor subfamily 1 group I member 3)
- OSGIN1 (oxidative stress induced growth inhibitor 1)
- MASP2 (MBL associated serine protease 2)
- MAT1A (methionine adenosyltransferase 1A)
- ACOT6 (acyl-CoA thioesterase 6)
- ITIH4 (inter-alpha-trypsin inhibitor heavy chain 4)
- MLXIPL (MLX interacting protein like)
- F2 (coagulation factor II, thrombin)
- GALT (galactose-1-phosphate uridylyltransferase)
- PHYH (phytanoyl-CoA 2-hydroxylase)
- APOM (apolipoprotein M)
- PLA2G12B (phospholipase A2 group XIIB)
- TMPRSS6 (transmembrane serine protease 6)
- APOC4-APOC2 (APOC4-APOC2 readthrough (NMD candidate))
- HAGH (hydroxyacylglutathione hydrolase)
- RBP4 (retinol binding protein 4)
- NPB (neuropeptide B)
- CPB2 (carboxypeptidase B2)
- DECR1 (2,4-dienoyl-CoA reductase 1)
- HCN3 (hyperpolarization activated cyclic nucleotide gated potassium channel 3)
- DDTL (D-dopachrome tautomerase like)
- FN3K (fructosamine 3 kinase)
- ASGR2 (asialoglycoprotein receptor 2)
- TOMM40L (translocase of outer mitochondrial membrane 40 like)
- APOA2 (apolipoprotein A2)
- AGXT (alanine--glyoxylate aminotransferase)
- SERPINA4 (serpin family A member 4)
- ASGR1 (asialoglycoprotein receptor 1)
- DCPS (decapping enzyme, scavenger)
- SLC30A10 (solute carrier family 30 member 10)
- ZNF511-PRAP1 (ZNF511-PRAP1 readthrough)
- SLC38A3 (solute carrier family 38 member 3)
- CFHR1 (complement factor H related 1)
- TFR2 (transferrin receptor 2)
- MPST (mercaptopyruvate sulfurtransferase)
- FRAT1 (FRAT regulator of Wnt signaling pathway 1)
- PLIN5 (perilipin 5)
- PCYT2 (phosphate cytidylyltransferase 2, ethanolamine)
- FMO5 (flavin containing dimethylaniline monoxygenase 5)
- FAH (fumarylacetoacetate hydrolase)
- APCS (amyloid P component, serum)
- APOH (apolipoprotein H)
- ONECUT1 (one cut homeobox 1)
- C4BPB (complement component 4 binding protein beta)
- CCL16 (C-C motif chemokine ligand 16)
- STBD1 (starch binding domain 1)
- ST20-MTHFS (ST20-MTHFS readthrough)
- ITIH1 (inter-alpha-trypsin inhibitor heavy chain 1)
- SERPINC1 (serpin family C member 1)
- TACO1 (translational activator of cytochrome c oxidase I)
- DDT (D-dopachrome tautomerase)
- GJB1 (gap junction protein beta 1)
- SERPIND1 (serpin family D member 1)
- HYAL1 (hyaluronidase 1)
- UPB1 (beta-ureidopropionase 1)
- GALK1 (galactokinase 1)
- REEP6 (receptor accessory protein 6)
- RILP (Rab interacting lysosomal protein)
- APOC3 (apolipoprotein C3)
